Organism: Caenorhabditis elegans
Source: WormBase phenotype annotations

Genes whose perturbation gives this phenotype (5):
- deg-3 (Acetylcholine receptor subunit alpha-type deg-3): (allele) WBPaper00002167
- icd-1 (Transcription factor BTF3 homolog): (RNAi) WBPaper00041512
- lin-24 (CABIT domain-containing protein;Immunoglobulin E-set;Iron-sulfur cluster assembly accessory protein): (allele) WB:WBVar00089511
- lin-26 (Transcription factor lin-26): (allele) WB:WBVar00239181
- wrn-1 (ATP-dependent helicase wrn-1): (RNAi) WBPaper00024206

Further genes annotated to more specific terms (27):
- aqp-2 (Aquaporin-9)
- arf-5 (ADP-ribosylation factor)
- asp-3 (Aspartic protease 3)
- asp-4 (Aspartic protease 4)
- bec-1 (Beclin homolog)
- chtb-1 (Chitin binding domain (ChtBD2) containing chtb-1)
- clp-1 (Calpain clp-1)
- coq-1 (All trans-polyprenyl-diphosphate synthase PDSS1)
- cup-5 (Polycystin cation channel PKD1/PKD2 domain-containing protein)
- deg-1 (Degenerin deg-1)
- egl-45 (Eukaryotic translation initiation factor 3 subunit A)
- hlh-13 (Helix-loop-helix protein 13)
- let-363 (Target of rapamycin homolog)
- let-60 (Ras protein let-60)
- lgg-1 (Protein lgg-1)
- mec-12 (Detyrosinated tubulin alpha-3 chain)
- mec-17 (Alpha-tubulin N-acetyltransferase 1;N-acetyltransferase domain-containing protein)
- mec-4 (Degenerin mec-4)
- mec-7 (Tubulin beta-1 chain)
- psd-1 (Phosphatidylserine decarboxylase beta chain)
- R10E11.6 (EF-hand domain-containing protein)
- sod-1 (Superoxide dismutase)
- swip-10 (Metallo-beta-lactamase domain-containing protein 1)
- unc-86 (Transcription factor unc-86)
- vha-2 (V-type proton ATPase 16 kDa proteolipid subunit c 3)
- xbp-1 (X-box-binding protein 1)
- zag-1 (Zinc finger E-box-binding homeobox protein zag-1)

Phenotype: cell degeneration
Cells are observed to undergo a dramatic decrease in cell volume, collapse of the vacuoles, and complete disintegration of the plasma membrane and most organelles.
Identifier: WBPhenotype:0000178
Parent terms: is a cell morphology variant; is a cell death variant
Child terms with annotated genes: neuron degeneration (28)
